Organism: Homo sapiens
Source: ChEA3 tissue library, muscle
Content: genes co-expressed with the factor in samples of this tissue

Co-expressed genes (299):
IGF2BP1, ARID3A, ARID3B, SALL2, VANGL2, SINHCAF, MEX3A, DSG2, PHF21B, TGIF2, MACROH2A2, TRIM71, CBX2, DNMT3B, EFNA2, ELFN1, LINGO1, DSC2, WDR86, FIGNL2, NINL, TUBB2B, MDFI, CRB2, SALL4,
ZCCHC3, TMEFF1, UNC5C, FGFR3, MDK, MGAT3, LPAR2, RPS6KA1, KCNMB4, KIF5C, PTPRD, ISL1, RCOR2, QPRT, NIPSNAP1, GALNT8, KDM5B, LIN28B, FOXP4, SSC4D, DIPK1B, ZMYM3, HAND1, ARL5B, TRIM24,
NUDT10, KDM1A, TMEM88, NELFA, LEF1, SALL1, KIF26A, SMARCC1, FAM169A, PLEKHA8, ISYNA1, AFDN, PRKCZ, SMO, DCAF7, EFNA4, ENTREP2, SOX12, BAMBI, SP6, GATA5, SLC7A3, CCNJL, RNF44, SOX4,
ARHGAP42, IGDCC3, UGT3A2, MARCKSL1, JPH3, PBX2, CELSR3, TRIM28, SULT4A1, E2F5, NOL4L, ACVR1B, FOXA3, NONO, PAFAH1B3, IGF2BP3, PTH1R, KNDC1, FBXL19, PI4KAP2, PRTG, ARID1A, CDC42BPG, SPTBN2, ZNF48,
KHDRBS1, NSUN7, LIMD2, DNAJC6, FGFR2, SELENOV, DLG3, SHC2, SPIN4, SPINDOC, NME4, SEPTIN3, CCNB1IP1, SPSB4, KRT8, PLPPR3, CPXM1, GPR19, ELAVL1, EZR, ASXL3, PCDH7, MAML3, TSEN54, BIK,
PCYT1B, IGSF3, SSBP3, GRIP1, STX3, RYBP, TMEM125, BCL9, CPSF1, STK26, CDH3, INPP5F, SEPTIN6, PLEKHG4B, ZNF711, EPOR, SETD5, SACK1H, PAK4, FBN3, SLC25A6, EFNA1, PATZ1, ZNF467, CAMSAP3,
HAPLN4, SMARCA4, CERS4, PHC1, PHF24, F11R, YWHAZ, MYCN, TOMM20, DHRS13, ANP32A, AKIRIN1, FSCN1, LRFN1, CSRP2, GATA4, CHRNA3, HNRNPA1, MYRF, HDAC2, GNAS, AL034550.1, SYNGAP1, C1orf226, SMARCD1,
SERPINB9, ZNF697, C2orf72, CMTM4, FGD1, CTPS2, B4GALNT4, RAC3, ZNF74, SORD, COL18A1, ZC4H2, ADNP2, TTLL4, FRMD4B, POLD1, EFNA3, SHROOM2, UNC119, HNRNPA0, RHPN2, GOLGA2P7, CCKBR, FREM1, MIR1915HG,
IST1, FAM241B, BEX4, TMEM185A, HMGA2, WASF1, SGPL1, CTTNBP2, BLMH, EFNB3, BAZ2A, CCDC183, MSH6, RND2, CBL, RADIL, LLGL1, CHD4, DLL3, HMGN1, CGNL1, LRRC3, NID2, RNASEH1P1, SRC,
ADGRL1, MSANTD3-TMEFF1, KMT5C, GPR143, AGBL5, PKP2, FAM171A1, KCTD15, LIN28A, ZIC3, KDM2B, IGF2BP2, LLGL2, DMRTC1, PPP1R26, BNIP3P9, COL2A1, KCNIP4, CCNJ, RMI2, JPT2, SMARCB1, HNRNPUL1, GYG2, MEIS3P2,
MAP3K1, TLNRD1, POGK, NELL2, ARHGEF16, NYAP1, KDR, DMRTC1B, ELAPOR2, LRATD2, COL4A6, TSPAN6, TCOF1, PURG, ALX1, RIMS3, MACROH2A1, AC243790.1, MTA3, ITM2C, TMEM97, ATP1A1, RPL5, ATXN7L3B, NXPH2,
VGLL4, ZBBX, ARHGAP19, CLTRN, KCNQ2, GTPBP1, CDCA7L, NUAK2, ZBTB39, RP11-561C5.4, CXXC4, HOOK1, DSP, KRT18, APBA2, USP11, PJA1, TMEM92, GATA3, N4BP2, LRRC75B, KRT19, CLDN6, PNMA3

Transcription factor: HIC2 (HIC ZBTB transcriptional repressor 2)
